guanylate cyclase activity
Dictyostelium discoideum, Gene Ontology annotations

Catalysis of the reaction: GTP = 3',5'-cyclic GMP + diphosphate.

Identifier: GO:0004383
Synonyms: guanylyl cyclase activity
Parent terms: is a cyclase activity; is a phosphorus-oxygen lyase activity
Aspect: molecular function
Evidence codes: IBA biological aspect of ancestor; IDA direct assay; IEA electronic annotation; IMP mutant phenotype

Genes annotated directly (2):
- gcA (guanylyl cyclase): enables, IDA PMID:11237875; IDA PMID:11522784; IMP PMID:11777934; IEA; 1 more
- sgcA (guanylyl cyclase): enables, IMP PMID:11500361; IDA PMID:16790492
